Kinase: EIF2AK2 (eukaryotic translation initiation factor 2 alpha kinase 2)
Species: Homo sapiens
Database: KEA3, prePPI library
Content: binding partners predicted by PrePPI

Interacting proteins (909):
CDC27, PLEKHB2, PLCG2, BUB1B, HSPA1L, STAT5B, CLK4, MAK, CSNK2A1, PPP1CC, ABL2, GSK3A, SRP14, TP53, AKT1, TRPM7, CD8B, NOTCH2, ILK, NOP2, FOXO1, CCL23, CHAMP1, BTG2, MOV10,
STRBP, SECISBP2, DDX60, RFC1, ATM, CDKN2C, MYLIP, STK4, RPS6KC1, VCAM1, HSPA4L, CASP7, MAP2K4, CDK5, MSX2, STUB1, SMC2, ACVR1, B2M, VEGFB, FOXK1, NR3C1, COBL, FMNL3, EFL1,
ACTR3, VAPB, OSR2, VRK3, HNRNPLL, CD48, TBCK, WT1, PAK1, PPP1R15B, RNF5, RAC1, CCL4, DDIT3, SIK3, TLR4, PLEKHO1, CAND1, CHEK1, SYNJ1, ELAVL1, CALCOCO2, RCOR1, MANF, TLR3,
TICAM1, CAPRIN1, NRAS, CSNK1D, SIGIRR, SIRT1, CCNT2, CDKL1, EZR, ERO1A, FGD6, MAP3K12, ALK, SRC, PRKCZ, VSX2, AIM2, ANKFY1, CDK3, SP110, FARSA, STAT5A, IRAK1, PSMD10, DEF6,
MALT1, APOA4, ZNFX1, CUL5, HNRNPCL1, PRKACG, TRIM25, JAK2, CDC42BPA, OXSR1, EDEM3, HECW2, RLF, RPS6KA6, CCNB1, TOP1, NUB1, ZNF346, HNRNPH1, PHETA2, ZNF260, SRPK2, MAP4K4, HSPH1, PMPCA,
ENG, CCND1, DAPK3, MIER1, PKN2, ZC3HAV1, DLG1, CERT1, TAF4, DIPK1A, PLEKHA1, MAGI3, NAF1, SNCA, ITCH, MAPK3, FBXO11, SAMD9, BMPR2, IL16, KSR1, HIPK2, CREB3L2, HNRNPR, UNC13D,
ITGA4, PLSCR1, EIF2A, HSPA2, CTNNB1, STAT2, ATF6, MAPKAPK3, POLR3C, HSPB1, CSNK1A1, HSPB3, CFLAR, OASL, RIOK3, PRKRA, PLEKHM3, MSN, DBNL, POLD3, MAPK1, KDM4A, FRMD5, GAB3, EIF2AK3,
MERTK, MRPL19, SNX6, UBXN4, CUL2, PALLD, TDRD7, GAK, PPP1CA, MLKL, CDK6, IFI44L, MAVS, SELENOS, DDX3X, JUN, PRKCE, BTG3, VRK2, PLK2, CCNG1, BARD1, TLR2, FBXO6, SPRED1,
PDCD1LG2, PRKD2, RPS8, PIM2, RPL9, ERP44, CAD, GAB2, TOLLIP, POMK, IFNG, SCYL2, CDKN1B, HSP90AA1, HNF1B, WEE1, SIK2, MAP4K2, RAD50, GRK1, DNAJA1, TRMO, LRRC17, MAP2K1, LARP4,
LIMK1, SCAP, ZNF639, CD14, TAB2, NEK1, GSPT1, PDGFRA, CCNA1, CDCA5, HSPA5, CSNK1G3, RAF1, CYLD, TYK2, MTOR, STK3, QKI, CHMP4B, YOD1, RPS6KA1, FER, SLK, CLEC7A, TNS3,
SRPK1, SP100, PPP2R5C, EIF5B, PSMA2, IFI16, PRKDC, HNRNPK, DHX58, ILF3, RPS6KB1, EIF2AK1, ACVR1B, NLRP12, INPPL1, CDKN2D, MAPK15, WDR48, DENND5A, LAMTOR5, LYN, XPO1, BCR, PLK4, KLF11,
IL6ST, WFS1, CHMP2B, CAMK1D, CRKL, TOR1B, EDC4, ADNP, YWHAQ, SOCS1, IGF2BP3, EMSY, RPS6, PRKCH, PIK3R1, FTSJ3, JUNB, HIF1A, TRAF5, LRRK2, RPL3L, SHC1, DAAM1, KCTD17, EBNA1BP2,
DEK, PRKG2, MRPS18B, PRKAA1, FAF2, HSPD1, STAU1, STK17B, DMBT1, HSPB2, IGF1R, NLRP3, BRCA2, LCK, RPS23, CASP8, MAPRE1, RBM48, NEK4, EIF2S2, IRF7, MOB1B, GLI3, RPL36AL, BIRC6,
KDR, NPC2, YWHAZ, CDK17, RPS27A, KLF2, TRIM37, HNRNPH3, ELF2, MX1, MAPK14, IGF2BP2, PTPN11, APC, IFNB1, CHAC1, TLR7, BRCA1, EGR1, TAP2, CUL3, GNL3, CUL4A, IL10RA, PDGFRB,
COPB1, INSIG1, TGFBR1, STK38, NCK1, MADD, POLDIP3, RPL7L1, MAPKAPK2, EPRS1, NUAK2, DHX30, ACTA2, TARBP2, CDK8, AKT3, SREBF2, RBBP4, CDK12, MAP3K8, RPS15A, JAK3, MARK4, GTF2H1, LMTK1,
MAP3K2, TNFRSF1A, AKT2, NEK7, ATG10, ING4, ISG20, TRIM28, ATF4, RIGI, YY1, SGK3, RPL10, KLF10, RPS4Y1, PLEKHA6, PIK3R3, SMAD1, YES1, MRPL47, CGRRF1, ERBB3, CTNNA1, SH2B2, PRP4K,
NCK2, PARP14, ZNF532, NOS3, CD80, SATB1, RHOQ, CLK3, UBR2, BRAF, CRCP, NMI, PURA, MRPL1, URI1, ZNF175, NIBAN1, METAP2, PDCD6IP, JAK1, KLF4, LARS1, TFG, CCND2, TUFM,
DNAJC1, ENO1, GSK3B, TRIB3, ATRX, SKAP2, DDR2, RHOA, MAP3K7, ZNF267, MDM2, MAP3K1, ZAP70, ZNF410, PMAIP1, ROCK1, UBE3A, SOCS3, MAP3K10, LMNA, TNK1, TLR1, HSP90B1, IFNW1, HERC5,
HMGB1, PAK3, TRIM22, HNRNPH2, RBL1, CSNK2A3, CHUK, ZNF644, HSPB7, SLFN5, ZNF224, CCND3, HIPK3, NPM1, HERPUD1, EPB41L5, CREB1, RNASEL, LMTK2, ZNF518A, NCOA5, RPS6KA3, CUL1, MRPL35, DAPK1,
IFNAR1, RSL24D1, CXADR, H1-2, TSG101, GRB10, CCNE1, ZCCHC2, SSH2, SSB, RASA1, MX2, STAT1, CDKN2A, TRIM24, HDAC1, IRAK2, CDC42BPB, TBK1, MIDEAS, HBS1L, PRKAR2A, YWHAH, STX7, FRMD3,
BCL2L1, BTG1, DHX9, RALA, CXCR4, TLK2, TOR1A, CD200R1, CD164, UCKL1, ULK1, PLEKHF2, INSIG2, ITGA2, VCP, SOCS2, EIF2AK4, LILRB1, MAPK6, WASL, BMPR1A, MAP3K13, TRIM23, NPNT, CDK9,
AXIN2, MTPN, REST, EEF1G, INPP5D, IKBKB, AXL, ITGB1BP1, RSAD2, RPS27L, LY96, MRPL49, IFIH1, RPL36A, RPL5, EDEM1, EIF4B, EEF1A1P5, RIOK2, DYRK2, CD86, PABPC4, CDC42, PPP1R2, MAPKAPK5,
RPL21, CDC7, NF2, EIF5, XIAP, SBF1, MAP3K11, NTRK1, SOCS7, SERPINH1, PLCG1, NPR3, PRKACA, RPL11, HSPA6, CASP6, RSF1, SYK, INSR, LATS1, PSIP1, CREB3L1, SUMO1, RPL3, ACVR2A,
KRCC1, HOXB2, OAS3, LYST, STAT6, PLEK, REV1, SETX, CILK1, PTK2, BRF1, IRAK3, TNRC6B, ROCK2, SCYL3, TRIM5, IRF9, FGR, SAMHD1, RBM5, MAP2K6, TAOK1, FANCC, MKNK1, BCL2,
PLEKHA2, CDK18, CXCL12, C5AR1, ACVRL1, GTF2F1, TRAF2, PARP12, PARP9, MELK, STK36, PLS3, DCLK1, APPL1, PAK2, UBE2J2, CD274, THAP12, PRKACB, CIT, CAMK2B, SMARCC1, RIPK2, CBLB, IL2RG,
YWHAB, RPL22L1, EIF6, STAU2, HSPA8, IRS2, AP2B1, DYRK1A, KIT, PSMA3, PLA2G2A, PSKH1, IL7R, MATR3, PRKCA, NEDD4L, CDK5R1, EGFR, ZNF280C, ILF2, STK33, STK11, IRAK4, GTPBP4, PLEKHO2,
PML, FRS2, STK24, RPL6, MAST3, LYAR, FRK, RPS6KA2, CDC42BPG, DICER1, UVRAG, FARSB, MCL1, LMTK3, PRKCQ, DDX1, ABI1, POLR3F, HSP90AB1, PXK, IFNAR2, ABCE1, MRE11, IRS1, EIF3M,
ZBTB35, MYLK3, PNPT1, ISG15, ZNF143, TRIM11, TTK, BCL3, PIM1, DGCR8, KIN, DHX29, JARID2, TESK2, SMAD3, FARP2, H2AC20, PRDX3, AURKA, RTKN2, RPL13, IL12A, CAMK2G, MARK3, KALRN,
EIF2AK2, RELA, PRDX2, EPHA3, DDX60L, DENND1B, TARS1, FRMD8, SOX8, TRIB1, GAB1, PLA2G1B, PRKX, CLIC4, TRAF6, RPS17, DYRK3, RPS4X, MASTL, CCL5, SRCAP, ITK, EP300, CLK1, UBN1,
AMFR, HIPK1, CDK10, CSNK1G2, SETD2, STK40, NOD1, ZFP62, MSX1, MAP4K5, TNIK, SP1, ERBB2, MAST4, SRP9, HNRNPC, MTFMT, MAPK7, TUT4, XRN2, IFRD1, HERPUD2, MAPK8, IFNL1, DOCK10,
VARS1, PARP1, STRADB, RBAK, FYRD1, STAT3, HNRNPU, MRPS10, IFI44, USP7, PRKCD, HDGF, MAP3K9, CDC37, RIPK1, PRKCI, DOCK11, HMGB2, SAMD9L, CCL20, NRBP1, STK26, RAD23B, THBD, CDK2,
CDK1, CCDC124, CDKN2B, TAF11, RNF216, TRMT6, MAP3K3, MARK2, NEK2, CDKL5, CDK13, TNRC6A, NOP53, DAPP1, ATP2A2, CTLA4, MTF1, FYN, NFKBIA, PRDX4, PPP1R15A, CCNT1, VEGFC, SMAD2, WNK3,
CSNK1G1, CSK, NFE2L2, PRKRIP1, GRB2, ERN1, ROR2, DARS1, IFI35, CTR9, INSRR, RNF168, HSPA4, RB1, TLR6, DTX3L, OS9, RPL27A, ACAP2, EIF3A, LTC4S, LBP, MAP3K5, NEK6, SCARB2,
CAMP, IL12B, TAF1, NLRC4, MRPL44, SFN, NUCLEOLIN, LRRK1, TPT1, CREBBP, CXCL10, YWHAG, YWHAE, ARAF, MAPK9, CAMKK2, NBN, PTGES3, DERL2, PDPK1, UHMK1, DNAJB6, NEDD4, NTRK3, EEF1A1,
ELF1, HOMER1, GABARAPL2, PRKD3, RPS6KB2, LATS2, FOS, CCL8, TOPBP1, ATXN3, TAOK3, CCDC47, NR1H4, MTIF3, DENR, NLK, TLK1, MAP3K21, VRK1, TRIM21, CMTR1, NLRP1, TIRAP, TPR, ITGB1,
CDK15, HCK, DYNLT1, PDPK2P, DERL3, BCL11B, PTK2B, MORC3, PPP2R5A, DNAJC4, STXBP4, DERL1, CCNA2, APP, GSPT2, EIF2S1, DNAJC3, IPCEF1, HSPE1, PTPRC, ADAMTS1, NOC3L, CASP1, AP1S1, STK38L,
GRB14, RDX, SCAMP5, PPP1CB, CASP3, PCBP2, CYP1A1, ATP6V1F, BTK
